Organism: Homo sapiens
Source: Gene Ontology annotations
Aspect: biological process
Evidence codes: IDA direct assay; IEA electronic annotation; IGI genetic interaction; IMP mutant phenotype; ISS sequence or structural similarity

Genes annotated directly (5):
- ANK2 (ankyrin 2): acts upstream of, IMP PMID:19805355 | involved in, ISS (occurs in heart)
- ATP1B1 (ATPase Na+/K+ transporting subunit beta 1): involved in, IDA PMID:10636900; IGI with ATP1A4 (occurs in sperm) PMID:16861705; IGI with ATP1A2 PMID:18728015; IDA PMID:19542013; 3 more
- ATP1B2 (ATPase Na+/K+ transporting subunit beta 2): involved in, IDA PMID:10636900
- ATP1B3 (ATPase Na+/K+ transporting subunit beta 3): involved in, IDA PMID:10636900
- STK39 (serine/threonine kinase 39): involved in, ISS (has input UniProtKB:E9PTX9); IEA

GO term: positive regulation of potassium ion import across plasma membrane
Any process that activates or increases the frequency, rate or extent of potassium ion import across the plasma membrane.
Identifier: GO:1903288
Synonyms: positive regulation of potassium import; positive regulation of potassium ion uptake; up regulation of potassium import; up regulation of potassium ion import; up regulation of potassium ion uptake; up-regulation of potassium import
Parent terms: is a positive regulation of potassium ion transmembrane transport; is a regulation of potassium ion import
Regulates: positively regulates potassium ion import across plasma membrane
